# CENPB (centromere protein B)

Organism: Homo sapiens
Source: ChEA3 tissue library, prostate
Content: genes co-expressed with the factor in samples of this tissue

Co-expressed genes (300):
EIF3G, NUP62, BORCS8-MEF2B, CDC37, ZNF628, H2AX, NR2F6, SART1, POLD1, DOHH, NME2, ASF1B, KATNB1, CYC1, CSTF2, ADRM1, ZNF768, BRMS1, GTF2F1, DDX39A, PUF60, U2AF2, PPAN, KHSRP, HGH1,
FARSA, PTDSS1, RIC8A, PRELID1, PCNA, TRIM28, INCENP, SLC10A3, ZWINT, PRPF31, TMEM250, BABAM1, TIMM44, RANGAP1, SLX9, HSPBP1, NDUFA11, VPS18, MTA2, ACD, RPUSD1, DNAJC9, IDH3B, CHAF1A, PDAP1,
EXOSC4, AAR2, RNASEH2A, DDX41, RRS1, RUVBL2, SH3GL1, MRPS34, SND1, PSMD2, PRKCSH, KIFC1, RAB35, MCM2, TCF19, IKBKG, ALYREF, UBL4A, TROAP, HAUS7, NUP85, ZNF668, AP2A1, DRAP1, ECSIT,
CSTF2T, FTSJ3, TRIR, THOC3, CTNNBL1, STRA13, PPP6R1, DHX16, CTU2, DDA1, BUB1, SNRPB, GPS1, ARAF, ELK1, CTB-50L17.10, UBE2S, HNRNPM, CCDC124, EIF3B, CD320, MCM7, RAB1B, AKT1S1, CDCA4,
LSM14B, MAF1, DUS3L, ARMC6, NDUFS8, COMTD1, CHMP1A, NCAPH, PHB1, NDOR1, IPO4, ZNF787, EFTUD2, FEN1, RECQL4, CDKN3, SLC52A2, RAB8A, DNAAF5, ATAD3A, BCL2L12, PTBP1, ABHD8, DYNC2I2, PES1,
IRAK1, POLA2, ARMC7, GTF3C5, RNH1, CHCHD1, ADISSP, NELFB, MTHFD1, ICAM3, CDC45, EIF4H, COMMD5, AP2M1, RPS5, THEM6, TMEM109, MRPL38, NRSN2, E2F1, MRPL43, THAP11, ZNF865, DCAF15, RPL8,
PSMD3, SLC38A12, GTPBP3, SNAPC2, MRPL10, SAC3D1, UBAC1, WDR46, DDX54, CCDC22, PPIF, TEDC2, BRME1, TMEM203, CDT1, NCLN, KIF18B, SLC25A5, CEP131, GPKOW, DNMT1, CCT4, CLPP, AIP, MCM5,
ZBTB9, MEPCE, KNSTRN, NR1H2, TUBB4B, MKS1, NOSIP, SLC25A19, CCDC86, COLGALT1, PRPF19, HJURP, SUV39H1, NACC1, KPNA2, DDX49, LMNB2, ZMYND19, ZNF282, PTGES2, DTYMK, TPX2, CIT, RAE1, DCTPP1,
MRPL11, RPS17, PLK1, TOP1MT, CAD, BUB1B, FIZ1, MYLK2, TOMM40, MTERF3, ISOC2, SNRPA, ERCC6L, SPINDOC, RRP9, AURKA, CDK2, NTSR1, TMEM161A, THOP1, INTS13, TSSC4, BAK1, TUBG1, DDX56,
ERCC2, GPRIN1, SAPCD2, SSRP1, SLC25A39, NCAPD2, INTS5, DHX38, WDR5, HROB, PNPLA6, PIN1, REXO4, TK1, DNAAF3, SACK1D, MYBL2, MRPL4, POP7, DNAJC11, ACTR5, GTF2H4, MAP2K2, SLC39A3, FBXW9,
ZNF581, POLRMT, TMUB1, PSMF1, TIGD5, WRAP53, KIF4A, CDC25B, UBE2M, FAM50A, POFUT1, BUB3, UHRF1, VARS1, GRK6, XAB2, YKT6, TRAF2, ZNF579, NDUFA13, LRRC59, PRMT1, ALG3, TCOF1, TOMM34,
ZNF777, SENP3, ICMT, ST6GALNAC4, FAM201B, SLC27A4, DDRGK1, PTDSS2, SIVA1, CCT7, PDXP, GET3, ARHGEF18, TRMT1, RFC4, FANCB, CSNK1G2, POLE3, NDUFB7, USP5, EIF4A3, GATAD2A, EZH2, CDCA5, NDUFB10
